# NILE RED

Organism: Homo sapiens
Source: DGIdb

Targets (5):
- ATAD5 (ATPase family AAA domain containing 5): DTC
- BRCA1 (BRCA1 DNA repair associated): DTC
- GPR55 (G protein-coupled receptor 55): DTC
- NPC1 (NPC intracellular cholesterol transporter 1): DTC
- RAB9A (RAB9A, member RAS oncogene family): DTC
